# NCIH2073

Organism: Homo sapiens
Source: Harmonizome dataset CCLE Cell Line Gene Mutation Profiles
Set type: cell line
Association: gene-cell line associations by mutation of gene in cell line
Measurement: gene mutation by hybrid capture sequencing

disease: adenocarcinoma; non-small cell lung cancer (Cell Line Ontology, CLO_0008045)

Genes (106):
BMPR1B, HIF1A, GPR87, MAML3, PKHD1, TP63, OBSCN, FBN2, TTBK1, COQ8A, GSDME, TEC, GAK, NOS2, FLNA, MECOM, PGR, PAX5, FGFR3, TCF21, RBBP8, CREB3L2, AMER1, TENM1, NR1H2,
MAPKAPK3, GHR, ITPR2, CHD1, TP53, AKAP6, AKAP9, IL17RD, PAX3, STK36, EP300, RECQL4, KLK7, CEP43, TNFRSF18, PRKG1, PARP1, CSMD3, TTN, ATP13A5, MAP3K20, VEGFC, NPR1, BIK, PAXIP1,
TRPS1, CCNA1, MAP3K1, AKAP12, NCOA2, CDKL1, EPHA6, ETV1, RANBP17, PIM1, FLI1, PTCH1, PGGT1B, STK31, RBPJ, AIFM1, PEX5L, EPHB2, CLTCL1, N4BP2, THBS3, CCDC50, NAV3, NOTCH2, IRS2,
DIP2C, GRIA3, FN1, GUCY1A2, MLLT6, CAMKV, FOXO4, STAT6, RPS6KL1, CNTN6, MAP3K14, MCM3AP-AS1, MAP3K13, BIRC3, ANAPC5, NCAM1, FBN1, STAT5A, EDN1, NCOA3, BTK, PDE4DIP, ADGRG4, PRKDC, ROCK2,
STK11, HNF1A, RPS6KA5, LRP1B, SEPTIN9, COL1A1
